intermediate cell mass of mesoderm
Danio rerio, Alliance of Genome Resources curated wild-type expression

Identifier: ZFA:0000033
Synonyms: ICM; intermediate cell mass of Oellacher; posterior intermediate cell mass
Parent terms: is a anatomical entity; is a portion of tissue; part of hematopoietic system
Child terms with annotated genes: blood island (104)
Aspect: zebrafish anatomy

Genes expressed here (293):
- etv6: (Segmentation:14-19 somites, RNA in situ) PMID:25281506; (Hatching:Long-pec, RNA in situ) PMID:25281506
- bcas2: (Segmentation:14-19 somites, RNA in situ) PMID:30482793
- spns2: (Pharyngula:Prim-5, RNA in situ) PMID:19074308
- slc43a1b: (Pharyngula:Prim-5, RNA in situ) PMID:25872869
- ak2: (Pharyngula:Prim-5, RNA in situ) PMID:26150473; (Segmentation:26+ somites, RNA in situ) PMID:26150473
- adam8a: (Pharyngula:Prim-25, RNA in situ) PMID:20605457
- iba57 (iron-sulfur cluster assembly factor IBA57): (Pharyngula:Prim-5, RNA in situ) PMID:19656490
- rassf1: (Segmentation:20-25 somites, RNA in situ); (Segmentation:26+ somites, RNA in situ); 1 more
- hbae3: (Segmentation:14-19 somites, RNA in situ) PMID:16527746; (Segmentation:14-19 somites, RNA in situ) PMID:21205096; 7 more
- nrros: (Segmentation:20-25 somites, RNA in situ); (Pharyngula:Prim-5, RNA in situ); 1 more
- erg: (Segmentation:20-25 somites, RNA in situ) PMID:19027849
- txnrd3: (Pharyngula:Prim-5, RNA in situ); (Segmentation:26+ somites, RNA in situ); 1 more
- fgf19 (fibroblast growth factor 19): (Pharyngula:Prim-25, RNA in situ) PMID:16256099
- cers5: (Segmentation:14-19 somites, RNA in situ) PMID:23203913
- phyhiplb (phytanoyl-CoA 2-hydroxylase interacting protein-like b): (Segmentation:20-25 somites, RNA in situ); (Segmentation:26+ somites, RNA in situ); 1 more
- ptp4a3a: (Pharyngula:Prim-25, RNA in situ) PMID:23641863
- sema4d: (Segmentation:14-19 somites, RNA in situ) PMID:23466355
- ndst1b: (Pharyngula:Prim-25, RNA in situ) PMID:25767878
- cldn15a: (Segmentation:14-19 somites, RNA in situ) PMID:25460834; (Segmentation:20-25 somites, RNA in situ) PMID:25460834
- ncs1a: (Segmentation:26+ somites, RNA in situ); (Pharyngula:Prim-5, RNA in situ) PMID:15898063; 3 more
- dre-mir-451a: (Segmentation:26+ somites, RNA in situ) PMID:19254693; (Segmentation:20-25 somites, RNA in situ) PMID:19254693; 3 more
- mir144: (Pharyngula:Prim-5, RNA in situ) PMID:18941117; (Segmentation:20-25 somites, RNA in situ) PMID:18941117; 5 more
- hbba1: (Pharyngula:Prim-5, RNA in situ) PMID:17706649
- gclc: (Segmentation:20-25 somites, RNA in situ); (Pharyngula:Prim-5, RNA in situ); 1 more
- f2r: (Hatching:Long-pec, RNA in situ) PMID:21181945; (Pharyngula:Prim-5, RNA in situ) PMID:21181945; 1 more
- gfi1aa (growth factor independent 1A transcription repressor a): (Segmentation:20-25 somites, RNA in situ) PMID:22960038; (Pharyngula:Prim-5, RNA in situ) PMID:18504458; 2 more
- slc25a39: (Pharyngula:Prim-5, RNA in situ) PMID:19656490
- mmp9 (matrix metallopeptidase 9): (Segmentation:20-25 somites, RNA in situ) PMID:16815100
- snx3: (Segmentation:14-19 somites, RNA in situ) PMID:23416069
- kmt2a (lysine methyltransferase 2A): (Pharyngula:Prim-5, RNA in situ) PMID:21155757; (Pharyngula:Prim-15, RNA in situ) PMID:21155757
- birc5b: (Pharyngula:Prim-5, RNA in situ) PMID:19151781; (Segmentation:14-19 somites, RNA in situ) PMID:19151781
- men1: (Pharyngula:Prim-5, RNA in situ) PMID:10818209
- bicra: (Segmentation:20-25 somites, RNA in situ); (Pharyngula:Prim-5, RNA in situ); 1 more
- znf148: (Segmentation:14-19 somites, RNA in situ) PMID:16914492; (Pharyngula:Prim-5, RNA in situ) PMID:16914492
- slc43a1a: (Segmentation:20-25 somites, RNA in situ); (Pharyngula:Prim-5, RNA in situ); 2 more
- lyz: (Pharyngula:Prim-5, RNA in situ) PMID:18041923; (Pharyngula:Prim-5, RNA in situ) PMID:22733019; 3 more
- uros: (Pharyngula:Prim-5, RNA in situ) PMID:17364814; (Segmentation:26+ somites, RNA in situ) PMID:17364814; 1 more
- ago2: (Pharyngula:Prim-5, RNA in situ) PMID:20448148
- cltca: (Segmentation:20-25 somites, RNA in situ); (Segmentation:26+ somites, RNA in situ); 1 more
- cdh5 (cadherin 5): (Segmentation:26+ somites, RNA in situ) PMID:30309860
- ampd3b: (Segmentation:20-25 somites, RNA in situ); (Segmentation:26+ somites, RNA in situ); 1 more
- selenot1b: (Segmentation:20-25 somites, RNA in situ); (Segmentation:26+ somites, RNA in situ); 1 more
- runx1: (Segmentation:20-25 somites, RNA in situ) PMID:22801375; (Hatching:Long-pec, RNA in situ) PMID:23183322; 17 more
- glrx3: (Hatching:Long-pec, RNA in situ) PMID:23615448
- dusp5: (Segmentation:14-19 somites, RNA in situ) PMID:15827125
- znfl2a: (Pharyngula:Prim-15, RNA in situ) PMID:15937927; (Segmentation:14-19 somites, RNA in situ) PMID:15937927; 5 more
- anp32b: (Pharyngula:Prim-5, RNA in situ); (Segmentation:20-25 somites, RNA in situ); 1 more
- smarcal1: (Pharyngula:Prim-5, RNA in situ) PMID:20036229; (Segmentation:14-19 somites, RNA in situ) PMID:20036229
- cebpa: (Pharyngula:Prim-5, RNA in situ); (Segmentation:26+ somites, RNA in situ); 1 more
- chpfa (chondroitin polymerizing factor a): (Pharyngula:Prim-25, RNA in situ) PMID:23703795
- mgst1.1 (microsomal glutathione S-transferase 1.1): (Pharyngula:Prim-5, immunohistochemistry) PMID:29702404
- dab2: (Pharyngula:Prim-5, RNA in situ) PMID:15520368; (Segmentation:14-19 somites, RNA in situ) PMID:15520368
- capn1: (Segmentation:20-25 somites, RNA in situ); (Pharyngula:Prim-5, RNA in situ); 1 more
- clec14a: (Segmentation:26+ somites, RNA in situ) PMID:30953479
- slc11a2: (Pharyngula:Prim-5, RNA in situ) PMID:37563131
- blf: (Pharyngula:Prim-5, RNA in situ) PMID:15890328; (Segmentation:26+ somites, RNA in situ) PMID:15890328
- im:7137497: (Segmentation:20-25 somites, RNA in situ); (Pharyngula:Prim-5, RNA in situ); 1 more
- cxcr2: (Pharyngula:Prim-5, RNA in situ) PMID:19941893
- abce1: (Segmentation:26+ somites, RNA in situ); (Pharyngula:Prim-5, RNA in situ); 1 more
- rhag: (Pharyngula:Prim-5, RNA in situ); (Segmentation:20-25 somites, RNA in situ); 1 more
- cahz: (Segmentation:14-19 somites, RNA in situ) PMID:15937927; (Segmentation:20-25 somites, RNA in situ) PMID:18243489; 2 more
- cers3a: (Segmentation:14-19 somites, RNA in situ) PMID:23203913
- htt: (Pharyngula:Prim-25, RNA in situ) PMID:17567778; (Segmentation:26+ somites, RNA in situ) PMID:17567778
- gsdmeb: (Segmentation:26+ somites, RNA in situ) PMID:14736743; (Segmentation:26+ somites, RNA in situ); 2 more
- agfg1a: (Segmentation:26+ somites, RNA in situ); (Segmentation:20-25 somites, RNA in situ); 1 more
- pard3ba: (Segmentation:26+ somites, RNA in situ); (Segmentation:20-25 somites, RNA in situ); 1 more
- tet2: (Segmentation:26+ somites, RNA in situ) PMID:24396069
- tgfb1b: (Pharyngula:Prim-5, RNA in situ) PMID:25603803
- myb: (Hatching:Long-pec, RNA in situ) PMID:23183322; (Segmentation:26+ somites, RNA in situ); 33 more
- si:ch211-222l21.1: (Pharyngula:Prim-5, RNA in situ); (Segmentation:20-25 somites, RNA in situ)
- usp39: (Segmentation:20-25 somites, RNA in situ) PMID:21249182
- stat1b: (Segmentation:14-19 somites, RNA in situ) PMID:21914475; (Hatching:Long-pec, RNA in situ) PMID:21914475; 2 more
- aff2: (Pharyngula:Prim-5, RNA in situ) PMID:23684812
- ezh2: (Pharyngula:Prim-5, RNA in situ) PMID:29447387; (Pharyngula:Prim-15, RNA in situ) PMID:29447387
- zbtb11: (Segmentation:20-25 somites, RNA in situ) PMID:28382966; (Pharyngula:Prim-5, RNA in situ) PMID:28382966
- adrb3a: (Pharyngula:Prim-5, RNA in situ); (Segmentation:26+ somites, RNA in situ); 1 more
- krcp: (Pharyngula:Prim-5, RNA in situ) PMID:18243489; (Segmentation:14-19 somites, RNA in situ) PMID:18243489
- kmt5aa: (Pharyngula:Prim-5, RNA in situ) PMID:21282610
- bmp4 (bone morphogenetic protein 4): (Segmentation:14-19 somites, RNA in situ) PMID:26109203; (Pharyngula:Prim-5, RNA in situ) PMID:15572152
- dhfr: (Segmentation:20-25 somites, RNA in situ); (Segmentation:26+ somites, RNA in situ); 1 more
- unc119a1: (Segmentation:14-19 somites, RNA in situ) PMID:31055152
- csgalnact1a: (Pharyngula:Prim-5, RNA in situ) PMID:23703795
- hey2: (Pharyngula:Prim-5, RNA in situ); (Segmentation:20-25 somites, RNA in situ); 1 more
- glcci1a: (Segmentation:14-19 somites, RNA in situ) PMID:18243489; (Pharyngula:Prim-5, RNA in situ) PMID:18243489; 4 more
- fer: (Pharyngula:Prim-5, RNA in situ) PMID:29168762
- bmper: (Hatching:Long-pec, RNA in situ) PMID:17618647; (Pharyngula:Prim-5, RNA in situ) PMID:17618647
- si:dkey-56m19.5: (Pharyngula:Prim-5, RNA in situ)
- hspa9 (heat shock protein family A (Hsp70) member 9): (Pharyngula:Prim-5, RNA in situ); (Segmentation:26+ somites, RNA in situ); 1 more
- pigq: (Segmentation:26+ somites, RNA in situ); (Pharyngula:Prim-5, RNA in situ) PMID:42269271; 2 more
- tal1: (Segmentation:26+ somites, RNA in situ) PMID:18413315; (Segmentation:26+ somites, RNA in situ) PMID:36142581; 48 more
- tmem230a: (Segmentation:14-19 somites, RNA in situ) PMID:28542953
- cyp46a1.2: (Pharyngula:Prim-5, RNA in situ); (Segmentation:20-25 somites, RNA in situ); 1 more
- selenoj: (Pharyngula:Prim-5, RNA in situ) PMID:16260744
- hhex: (Pharyngula:Prim-5, RNA in situ) PMID:18367159; (Segmentation:14-19 somites, RNA in situ) PMID:18927441; 1 more
- helb: (Segmentation:26+ somites, RNA in situ); (Pharyngula:Prim-5, RNA in situ); 1 more
- sel1l: (Pharyngula:Prim-5, RNA in situ) PMID:29215726
- ptger3: (Pharyngula:Prim-5, RNA in situ) PMID:31114004
- rab5c: (Segmentation:20-25 somites, RNA in situ); (Pharyngula:Prim-5, RNA in situ); 1 more
- smchd1: (Pharyngula:Prim-5, RNA in situ) PMID:18243489; (Segmentation:26+ somites, RNA in situ) PMID:15621534; 1 more
- mmp13a.1: (Pharyngula:Prim-15, RNA in situ) PMID:15937927
- aldh1l1: (Pharyngula:Prim-5, RNA in situ) PMID:24747731
- med12: (Pharyngula:Prim-5, RNA in situ) PMID:21901140
- crlf3: (Segmentation:14-19 somites, RNA in situ) PMID:35795682; (Segmentation:20-25 somites, RNA in situ) PMID:35795682
- epor: (Pharyngula:Prim-5, RNA in situ) PMID:17579187; (Segmentation:14-19 somites, RNA in situ) PMID:17579187
- cdx4 (caudal type homeobox 4): (Pharyngula:Prim-5, RNA in situ) PMID:16914492
- alas2 (5'-aminolevulinate synthase 2): (Segmentation:26+ somites, RNA in situ) PMID:16483317; (Segmentation:26+ somites, RNA in situ) PMID:17090656; 12 more
- rpl22l1: (Pharyngula:Prim-5, RNA in situ) PMID:23449473
- hbaa1: (Pharyngula:Prim-5, RNA in situ) PMID:17706649
- gata2a: (Segmentation:14-19 somites, RNA in situ) PMID:9630750; (Segmentation:14-19 somites, RNA in situ) PMID:25778530; 14 more
- csrnp1a: (Pharyngula:Prim-25, RNA in situ) PMID:23326522; (Pharyngula:Prim-5, RNA in situ) PMID:23326522; 1 more
- kdr (kinase insert domain receptor (a type III receptor tyrosine kinase)): (Segmentation:14-19 somites, RNA in situ) PMID:17698971
- orc6: (Segmentation:26+ somites, RNA in situ); (Segmentation:20-25 somites, RNA in situ); 1 more
- ccnd1: (Segmentation:26+ somites, RNA in situ); (Pharyngula:Prim-5, RNA in situ); 1 more
- mybl2a (MYB proto-oncogene like 2a): (Pharyngula:Prim-5, RNA in situ) PMID:15644413
- tfr1a: (Segmentation:14-19 somites, RNA in situ) PMID:23416069
- tfe3b (transcription factor binding to IGHM enhancer 3b): (Pharyngula:Prim-5, RNA in situ) PMID:21932325
- hand2: (Hatching:Long-pec, RNA in situ) PMID:22982668
- spi1b: (Pharyngula:Prim-25, RNA in situ) PMID:17959717; (Pharyngula:Prim-25, RNA in situ) PMID:18927441; 24 more
- ndrg2: (Pharyngula:Prim-5, RNA in situ) PMID:34665878
- drll.2: (Segmentation:14-19 somites, RNA in situ) PMID:25051985; (Pharyngula:Prim-5, RNA in situ) PMID:25051985
- fancl: (Segmentation:14-19 somites, RNA in situ) PMID:19101574
- ap3b1a: (Segmentation:20-25 somites, RNA in situ); (Segmentation:26+ somites, RNA in situ); 1 more
- prim1: (Segmentation:26+ somites, RNA in situ); (Segmentation:20-25 somites, RNA in situ); 1 more
- flt4: (Segmentation:14-19 somites, RNA in situ) PMID:9630750; (Pharyngula:Prim-5, RNA in situ) PMID:9630750
- gata1a: (Pharyngula:Prim-15, RNA in situ) PMID:21113681; (Segmentation:14-19 somites, RNA in situ) PMID:23032194; 111 more
- lcp1 (lymphocyte cytosolic protein 1 (L-plastin)): (Pharyngula:Prim-15, RNA in situ) PMID:17959717; (Pharyngula:Prim-5, RNA in situ) PMID:19843882; 8 more
- lrrc15: (Segmentation:26+ somites, RNA in situ); (Segmentation:20-25 somites, RNA in situ); 1 more
- brca2: (Segmentation:14-19 somites, RNA in situ) PMID:19101574
- wu:fb23h02: (Pharyngula:Prim-5, RNA in situ)
- urod: (Pharyngula:Prim-15, RNA in situ) PMID:9806541; (Segmentation:26+ somites, RNA in situ) PMID:14585986
- cpox: (Pharyngula:Prim-15, RNA in situ) PMID:15937927; (Pharyngula:Prim-5, RNA in situ) PMID:16483317; 2 more
- ddx46 (DEAD-box helicase 46): (Hatching:Long-pec, RNA in situ) PMID:23635340
- hdr: (Pharyngula:Prim-5, RNA in situ) PMID:16413388; (Pharyngula:Prim-5, RNA in situ); 5 more
- hmgb1a: (Pharyngula:Prim-5, RNA in situ) PMID:20804857
- gdf6a: (Segmentation:14-19 somites, RNA in situ) PMID:26109203
- mims2 (mitochondrial inner membrane structural 2): (Pharyngula:Prim-5, RNA in situ) PMID:30366982
- lft1: (Segmentation:14-19 somites, RNA in situ) PMID:26109203
- gfi1b: (Pharyngula:Prim-5, RNA in situ) PMID:22960038; (Segmentation:20-25 somites, RNA in situ) PMID:22960038; 1 more
- atp1a1a.1 (ATPase Na+/K+ transporting subunit alpha 1a, tandem duplicate 1): (Pharyngula:Prim-5, RNA in situ) PMID:16628609
- ccm2: (Pharyngula:Prim-5, RNA in situ) PMID:16873582
- klf1: (Pharyngula:Prim-5, RNA in situ); (Pharyngula:Prim-5, RNA in situ) PMID:18941117; 9 more
- adora2b: (Pharyngula:Prim-15, RNA in situ) PMID:25870200
- bcl2a: (Pharyngula:Prim-15, RNA in situ) PMID:22537491
- sptb: (Pharyngula:Prim-5, RNA in situ) PMID:37563131; (Segmentation:26+ somites, RNA in situ) PMID:11060238
- hbae1.1: (Segmentation:26+ somites, RNA in situ) PMID:16483317; (Segmentation:26+ somites, RNA in situ) PMID:23132242; 18 more
- gpr132b: (Pharyngula:Prim-25, RNA in situ) PMID:30139917
- cbfb: (Segmentation:20-25 somites, RNA in situ) PMID:22411201; (Segmentation:14-19 somites, RNA in situ) PMID:17567667
- bty: (Segmentation:14-19 somites, RNA in situ) PMID:15890331; (Segmentation:20-25 somites, RNA in situ) PMID:15890331; 1 more
- fancb: (Segmentation:14-19 somites, RNA in situ) PMID:19101574; (Pharyngula:Prim-5, RNA in situ) PMID:19101574
- suv39h1b: (Pharyngula:Prim-5, RNA in situ)
- vap: (Segmentation:14-19 somites, RNA in situ) PMID:15827125
- spi1a: (Pharyngula:Prim-15, RNA in situ) PMID:19131555; (Pharyngula:Prim-5, RNA in situ) PMID:19131555
- gdf11: (Segmentation:14-19 somites, RNA in situ) PMID:26109203
- cebp1 (CCAAT/enhancer binding protein (C/EBP) 1): (Pharyngula:Prim-5, RNA in situ) PMID:18041923
- csf3r: (Pharyngula:Prim-15, RNA in situ) PMID:24496182
- bif1.1: (Segmentation:14-19 somites, RNA in situ) PMID:30837221
- anxa11a: (Segmentation:26+ somites, RNA in situ); (Pharyngula:Prim-5, RNA in situ); 1 more
- sele: (Pharyngula:Prim-5, RNA in situ) PMID:26473817; (Hatching:Long-pec, RNA in situ) PMID:26473817
- fancc: (Segmentation:14-19 somites, RNA in situ) PMID:19101574
- sox17: (Segmentation:14-19 somites, RNA in situ) PMID:21726513; (Pharyngula:Prim-5, RNA in situ) PMID:21726513
- glula: (Pharyngula:Prim-5, RNA in situ); (Segmentation:20-25 somites, RNA in situ); 1 more
- prdm15: (Segmentation:26+ somites, RNA in situ) PMID:18231586
- hemgn: (Segmentation:20-25 somites, RNA in situ) PMID:30097520
- gja1b: (Pharyngula:Prim-5, RNA in situ) PMID:20020200
- glrx5: (Segmentation:20-25 somites, RNA in situ) PMID:16110529
- gata2b (GATA binding protein 2b): (Hatching:Long-pec, RNA in situ) PMID:34234691
- frrs1b: (Pharyngula:Prim-5, RNA in situ) PMID:26015096
- ppp1r14bb: (Pharyngula:Prim-5, RNA in situ); (Segmentation:20-25 somites, RNA in situ); 1 more
- twist1b (twist family bHLH transcription factor 1b): (Hatching:Long-pec, RNA in situ) PMID:19565261
- fech: (Segmentation:14-19 somites, RNA in situ) PMID:10985389; (Pharyngula:Prim-5, RNA in situ) PMID:37563131
- abcd4: (Pharyngula:Prim-5, RT-PCR) PMID:31113616
- adora2aa: (Pharyngula:Prim-5, RNA in situ) PMID:19070682
- slc25a37: (Segmentation:20-25 somites, RNA in situ) PMID:16511496; (Hatching:Long-pec, RNA in situ) PMID:16511496; 2 more
- smarcad1a: (Pharyngula:Prim-5, RNA in situ) PMID:34296799
- klhl4: (Pharyngula:Prim-5, RNA in situ) PMID:23684812
- rpl22 (ribosomal protein L22): (Pharyngula:Prim-5, RNA in situ) PMID:23449473
- mgst1.2: (Pharyngula:Prim-5, immunohistochemistry) PMID:29702404
- sbno2b: (Segmentation:14-19 somites, RNA in situ) PMID:20503374
- ahr2: (Segmentation:14-19 somites, RNA in situ) PMID:12151636
- mpx: (Pharyngula:Prim-25, RNA in situ) PMID:18927441; (Pharyngula:Prim-25, RNA in situ) PMID:17959717; 24 more
- pde7a: (Segmentation:20-25 somites, RNA in situ); (Segmentation:26+ somites, RNA in situ); 1 more
- jun: (Pharyngula:Prim-5, RNA in situ) PMID:27118402
- setd2: (Pharyngula:Prim-5, RNA in situ) PMID:18231586; (Segmentation:20-25 somites, RNA in situ) PMID:18231586
- chpfb: (Pharyngula:Prim-5, RNA in situ) PMID:23703795
- tfe3a (transcription factor binding to IGHM enhancer 3a): (Segmentation:20-25 somites, RNA in situ); (Segmentation:26+ somites, RNA in situ); 1 more
- blvra: (Pharyngula:Prim-5, RNA in situ) PMID:27760386; (Segmentation:20-25 somites, RNA in situ) PMID:27760386
- hbbe2: (Hatching:Long-pec, RNA in situ) PMID:16511496; (Segmentation:14-19 somites, RNA in situ) PMID:22537494; 4 more
- prelid3b: (Segmentation:26+ somites, RNA in situ); (Pharyngula:Prim-5, RNA in situ); 1 more
- si:ch211-204c21.1: (Segmentation:26+ somites, RNA in situ); (Segmentation:20-25 somites, RNA in situ); 1 more
- ccl25b: (Hatching:Long-pec, RNA in situ) PMID:28803829; (Pharyngula:Prim-25, RNA in situ) PMID:28803829
- plcg1: (Pharyngula:Prim-5, RNA in situ) PMID:17309817; (Segmentation:26+ somites, RNA in situ) PMID:23220656; 1 more
- skp2: (Segmentation:26+ somites, RNA in situ); (Pharyngula:Prim-5, RNA in situ); 1 more
- ndrg4: (Hatching:Long-pec, RNA in situ) PMID:34665878; (Pharyngula:Prim-5, RNA in situ) PMID:34665878
- jak2a: (Pharyngula:Prim-5, RNA in situ) PMID:10515866; (Pharyngula:Prim-5, RNA in situ) PMID:17545503; 3 more
- adam12b: (Pharyngula:Prim-5, RNA in situ) PMID:27185351
- hmgb3b: (Pharyngula:Prim-5, RNA in situ) PMID:20804857
- phlda2 (pleckstrin homology-like domain, family A, member 2): (Segmentation:20-25 somites, RNA in situ); (Pharyngula:Prim-5, RNA in situ); 1 more
- tbx16l (T-box transcription factor 16, like): (Segmentation:14-19 somites, RNA in situ) PMID:9119115; (Pharyngula:Prim-5, RNA in situ) PMID:9119115
- cdan1: (Pharyngula:Prim-5, RNA in situ) PMID:34234691; (Hatching:Long-pec, RNA in situ) PMID:34234691
- sid4: (Pharyngula:Prim-5, RT-PCR) PMID:15936329
- kdrl: (Segmentation:14-19 somites, RNA in situ) PMID:17698971; (Segmentation:14-19 somites, RNA in situ) PMID:16457800; 10 more
- smarcad1b: (Pharyngula:Prim-5, RNA in situ) PMID:34296799
- atp2b1a: (Segmentation:26+ somites, RNA in situ); (Pharyngula:Prim-5, RNA in situ); 1 more
- calm1a: (Segmentation:20-25 somites, RNA in situ); (Pharyngula:Prim-5, RNA in situ); 1 more
- pgm3: (Segmentation:26+ somites, RNA in situ); (Segmentation:20-25 somites, RNA in situ); 1 more
- ikzf1: (Pharyngula:Prim-15, RNA in situ) PMID:15737934; (Pharyngula:Prim-15, RNA in situ) PMID:17219402; 14 more
- cndp2: (Pharyngula:Prim-5, RNA in situ); (Segmentation:26+ somites, RNA in situ); 1 more
- ptprc: (Pharyngula:Prim-25, RNA in situ) PMID:18417622; (Pharyngula:Prim-25, RNA in situ) PMID:17959717; 3 more
- tfec: (Hatching:Long-pec, RNA in situ) PMID:21932325; (Pharyngula:Prim-5, RNA in situ) PMID:33439865; 10 more
- ppox: (Pharyngula:Prim-5, RNA in situ) PMID:17364814; (Segmentation:14-19 somites, RNA in situ) PMID:17364814; 2 more
- ncoa4: (Pharyngula:Prim-5, RNA in situ) PMID:26436293; (Pharyngula:Prim-5, RNA in situ) PMID:18243489
- pfkfb4b (6-phosphofructo-2-kinase/fructose-2,6-biphosphatase 4b): (Segmentation:26+ somites, RNA in situ); (Segmentation:20-25 somites, RNA in situ); 1 more
- klf6a: (Pharyngula:Prim-25, RNA in situ) PMID:26015096; (Hatching:Long-pec, RNA in situ) PMID:28803829; 4 more
- drll.3: (Segmentation:14-19 somites, RNA in situ) PMID:25051985; (Pharyngula:Prim-5, RNA in situ) PMID:25051985
- gna13b: (Pharyngula:Prim-5, RNA in situ) PMID:21113681; (Segmentation:20-25 somites, RNA in situ) PMID:21113681
- aldh16a1 (aldehyde dehydrogenase 16 family, member A1): (Segmentation:14-19 somites, RNA in situ) PMID:20927131
- lnc.tie1: (Pharyngula:Prim-5, RNA in situ) PMID:19880500
- pdcd2: (Pharyngula:Prim-5, RNA in situ) PMID:22800338
- hbbe3: (Pharyngula:Prim-5, RNA in situ) PMID:18849488; (Pharyngula:Prim-5, RNA in situ) PMID:13679919; 17 more
- vars1: (Segmentation:14-19 somites, RNA in situ) PMID:30755616
- tmem14ca: (Pharyngula:Prim-5, RNA in situ) PMID:19656490
- itgb1b: (Pharyngula:Prim-15, RNA in situ) PMID:30151851; (Pharyngula:Prim-5, RNA in situ) PMID:30151851
- s1pr5b (sphingosine-1-phosphate receptor 5b): (Pharyngula:Prim-5, RNA in situ) PMID:26094551
- cnn3a (calponin 3, acidic a): (Pharyngula:Prim-5, RNA in situ)
- septin6: (Pharyngula:Prim-5, RNA in situ); (Segmentation:26+ somites, RNA in situ); 1 more
- blvrb: (Segmentation:20-25 somites, RNA in situ) PMID:15621534; (Segmentation:20-25 somites, RNA in situ) PMID:27760386; 1 more
- slc4a1a: (Pharyngula:Prim-5, RNA in situ) PMID:42269271; (Pharyngula:Prim-5, RNA in situ) PMID:21330472; 5 more
- gon4lb: (Segmentation:14-19 somites, RNA in situ) PMID:17369489; (Pharyngula:Prim-5, RNA in situ) PMID:17369489
- tspo: (Pharyngula:Prim-15, RNA in situ) PMID:19723704; (Segmentation:20-25 somites, RNA in situ) PMID:19723704; 1 more
- klf3 (KLF transcription factor 3): (Pharyngula:Prim-5, RNA in situ) PMID:26015096; (Pharyngula:Prim-25, RNA in situ) PMID:26015096
- ptger4b: (Hatching:Long-pec, RNA in situ) PMID:34549801; (Pharyngula:Prim-15, RNA in situ) PMID:34549801
- tie1: (Pharyngula:Prim-5, RNA in situ) PMID:16024803; (Pharyngula:Prim-5, RNA in situ) PMID:16914492; 1 more
- fli1: (Segmentation:14-19 somites, RNA in situ) PMID:9630750; (Pharyngula:Prim-5, RNA in situ) PMID:16024803; 6 more
- sox7: (Segmentation:26+ somites, RNA in situ) PMID:18094332
- ptpn9a: (Pharyngula:Prim-5, RNA in situ) PMID:24727614; (Segmentation:14-19 somites, RNA in situ) PMID:24727614
- ddx18: (Pharyngula:Prim-5, RNA in situ) PMID:21653321
- ppp1r13ba (protein phosphatase 1, regulatory subunit 13Ba): (Pharyngula:Prim-5, RNA in situ); (Segmentation:26+ somites, RNA in situ); 1 more
- kita: (Segmentation:26+ somites, RNA in situ) PMID:10433906
- cers1 (ceramide synthase 1): (Segmentation:14-19 somites, RNA in situ) PMID:23203913; (Pharyngula:Prim-5, RNA in situ) PMID:23203913
- im:4729603: (Segmentation:14-19 somites, RNA in situ) PMID:15827125
- lmo2: (Pharyngula:Prim-15, RNA in situ) PMID:24496182; (Pharyngula:Prim-15, RNA in situ) PMID:17959717; 22 more
- sparc: (Segmentation:26+ somites, RNA in situ) PMID:23183322; (Pharyngula:Prim-5, RNA in situ) PMID:23183322; 1 more
- trim35-7: (Segmentation:26+ somites, RNA in situ); (Segmentation:20-25 somites, RNA in situ); 1 more
- selplg: (Hatching:Long-pec, RNA in situ) PMID:21755364; (Pharyngula:Prim-5, RNA in situ) PMID:21755364
- drl: (Segmentation:20-25 somites, RNA in situ); (Segmentation:20-25 somites, RNA in situ) PMID:24008197; 7 more
- p2ry12: (Pharyngula:Prim-5, RNA in situ) PMID:32555443
- trim33: (Pharyngula:Prim-5, RNA in situ) PMID:16914492; (Pharyngula:Prim-5, RNA in situ); 2 more
- flt3: (Pharyngula:Prim-15, RNA in situ) PMID:24591202
- arl4aa: (Segmentation:14-19 somites, RNA in situ) PMID:32220330; (Pharyngula:Prim-5, RNA in situ); 2 more
- kmt2e: (Segmentation:20-25 somites, RNA in situ) PMID:18231586; (Pharyngula:Prim-5, RNA in situ) PMID:18231586
- pcna: (Pharyngula:Prim-5, RNA in situ) PMID:16028068; (Pharyngula:Prim-5, RNA in situ) PMID:26109203
- irf8: (Pharyngula:Prim-15, RT-PCR) PMID:21079149
- plscr3b: (Pharyngula:Prim-5, RNA in situ)
- hmgb1b (high mobility group box 1b): (Segmentation:20-25 somites, RNA in situ); (Pharyngula:Prim-5, RNA in situ) PMID:20804857
- cyth1b: (Pharyngula:Prim-5, RNA in situ); (Segmentation:20-25 somites, RNA in situ); 1 more
- glulb: (Pharyngula:Prim-5, RNA in situ)
- mafba: (Segmentation:20-25 somites, RNA in situ) PMID:9425134
- irf4a: (Hatching:Long-pec, RNA in situ) PMID:26300447
- im:7150531: (Pharyngula:Prim-5, RNA in situ); (Segmentation:26+ somites, RNA in situ); 1 more
- hmgb3a: (Pharyngula:Prim-5, RNA in situ) PMID:20804857
- yars1: (Segmentation:20-25 somites, RNA in situ); (Segmentation:26+ somites, RNA in situ); 1 more
- crim1: (Pharyngula:Prim-5, RNA in situ) PMID:16524703
- meis1b: (Pharyngula:Prim-5, immunohistochemistry) PMID:21048033; (Segmentation:20-25 somites, immunohistochemistry) PMID:21048033; 1 more
- hbae5: (Pharyngula:Prim-5, RNA in situ) PMID:22537494
- hmbsb: (Segmentation:20-25 somites, RNA in situ) PMID:19254693; (Segmentation:26+ somites, RNA in situ) PMID:19254693; 1 more
- ccr9a: (Hatching:Long-pec, RNA in situ) PMID:26300447
- tet3: (Segmentation:26+ somites, RNA in situ) PMID:24396069
- gtpbp1: (Segmentation:26+ somites, RNA in situ); (Segmentation:20-25 somites, RNA in situ); 1 more
- gbx2: (Pharyngula:Prim-5, RNA in situ)
- sb:cb429: (Segmentation:20-25 somites, RNA in situ); (Pharyngula:Prim-5, RNA in situ); 1 more
- cldng: (Segmentation:26+ somites, RNA in situ); (Segmentation:20-25 somites, RNA in situ); 2 more
- mllt3 (MLLT3 super elongation complex subunit): (Segmentation:26+ somites, RNA in situ) PMID:35429189; (Pharyngula:Prim-5, RNA in situ) PMID:35429189; 3 more
- etsrp: (Segmentation:14-19 somites, RNA in situ) PMID:16336046; (Segmentation:14-19 somites, RNA in situ) PMID:27411634; 2 more
- mcoln1a: (Pharyngula:Prim-5, RNA in situ) PMID:23585356; (Pharyngula:Prim-25, RNA in situ) PMID:23585356
- mta3 (metastasis associated 1 family, member 3): (Segmentation:14-19 somites, RNA in situ) PMID:19864643; (Pharyngula:Prim-5, RNA in situ) PMID:19864643; 1 more
- rab42b: (Segmentation:26+ somites, RNA in situ); (Segmentation:20-25 somites, RNA in situ); 1 more
- zfpm1: (Pharyngula:Prim-5, RNA in situ) PMID:22960038; (Segmentation:14-19 somites, RNA in situ) PMID:22960038; 3 more
- grna: (Hatching:Long-pec, RNA in situ) PMID:16277664; (Pharyngula:Prim-5, RNA in situ) PMID:16277664
- gpd1b: (Segmentation:26+ somites, RNA in situ); (Segmentation:20-25 somites, RNA in situ); 1 more
- drll.1: (Pharyngula:Prim-5, RNA in situ) PMID:25051985
- elmo1: (Hatching:Long-pec, RNA in situ) PMID:20466982; (Pharyngula:Prim-5, RNA in situ) PMID:20466982
- hbbe1.1: (Segmentation:20-25 somites, RNA in situ) PMID:17472439; (Segmentation:20-25 somites, RNA in situ) PMID:25281506; 23 more
- sh3bp5b: (Segmentation:26+ somites, RNA in situ) PMID:15621534
- cdh17: (Pharyngula:Prim-5, RNA in situ) PMID:16527746
- dera: (Segmentation:26+ somites, RNA in situ); (Pharyngula:Prim-5, RNA in situ); 1 more
- klf17: (Segmentation:26+ somites, RNA in situ) PMID:16483317; (Segmentation:20-25 somites, RNA in situ) PMID:15621534; 1 more
- frem2b: (Pharyngula:Prim-15, RNA in situ) PMID:20419147
- hax1: (Hatching:Long-pec, RNA in situ) PMID:32327498; (Segmentation:20-25 somites, RNA in situ) PMID:32327498
- cxcr1: (Hatching:Long-pec, RNA in situ) PMID:28351983; (Pharyngula:Prim-5, RNA in situ) PMID:19941893
- sox18: (Segmentation:26+ somites, RNA in situ) PMID:18094332
- itga4: (Pharyngula:Prim-5, RNA in situ) PMID:31582646
- ets1: (Pharyngula:Prim-5, RNA in situ) PMID:15893977; (Segmentation:20-25 somites, RNA in situ) PMID:15893977
- ptger2a: (Pharyngula:Prim-15, RNA in situ) PMID:34549801

Further genes annotated to more specific terms (50):
- prmt9 (protein arginine methyltransferase 9)
- mfap4.1 (microfibril associated protein 4, tandem duplicate 1)
- rac2 (Rac family small GTPase 2)
- bcl2l1 (BCL2 like 1)
- wu:fc25e04 (wu:fc25e04)
- frem1b (Fras1 related extracellular matrix 1b)
- id:ibd2600 (id:ibd2600)
- rasgrp3 (RAS guanyl releasing protein 3 (calcium and DAG-regulated))
- sv2 (synaptic vesicle glycoprotein 2)
- sh3gl1b (SH3-domain GRB2-like 1b)
- pip5k1bb (phosphatidylinositol-4-phosphate 5-kinase, type I, beta b)
- kif11 (kinesin family member 11)
- sh3gl3b (SH3-domain GRB2-like 3b)
- bmpr2a (bone morphogenetic protein receptor type 2a)
- dact2 (dishevelled binding antagonist of beta catenin 2)
- arpc1b (actin related protein 2/3 complex, subunit 1B)
- gpr161a (G protein-coupled receptor 161a)
- yrk (Yes-related kinase)
- zrsr2 (zinc finger (CCCH type), RNA-binding motif and serine/arginine rich 2)
- si:dkeyp-97a10.2 (si:dkeyp-97a10.2)
- dub (duboraya)
- mcamb (melanoma cell adhesion molecule b)
- tnfrsf1b (tumor necrosis factor receptor superfamily, member 1B)
- gars1 (glycyl-tRNA synthetase 1)
- eng (endoglin)
- fgd5a (FYVE, RhoGEF and PH domain containing 5a)
- hscb (HscB mitochondrial iron-sulfur cluster cochaperone)
- arhgap29a (Rho GTPase activating protein 29a)
- ldb2a (LIM domain binding 2a)
- cela1.3 (chymotrypsin like elastase family member 1, tandem duplicate 3)
- kcnj15 (potassium inwardly rectifying channel subfamily J member 15)
- bmpr2b (bone morphogenetic protein receptor type 2b)
- sod2 (superoxide dismutase 2, mitochondrial)
- slc25a38a (solute carrier family 25 member 38a)
- ptpn6 (protein tyrosine phosphatase non-receptor type 6)
- adarb1b (adenosine deaminase RNA specific B1b)
- mpeg1.1 (macrophage expressed 1, tandem duplicate 1)
- mafbb (v-maf avian musculoaponeurotic fibrosarcoma oncogene homolog Bb)
- nusap1 (nucleolar and spindle associated protein 1)
- kdm6a (lysine demethylase 6A)
- slc25a38b (solute carrier family 25 member 38b)
- ldb1b (LIM domain binding 1b)
- hapln1b (hyaluronan and proteoglycan link protein 1b)
- kdm6al (lysine (K)-specific demethylase 6A, like)
- cxcr3.2 (C-X-C motif chemokine receptor 3, tandem duplicate 2)
- tjp1a (tight junction protein 1a)
- snx5 (sorting nexin 5)
- wu:fd56d05 (wu:fd56d05)
- socs1a (suppressor of cytokine signaling 1a)
- sox32 (SRY-box transcription factor 32)
